Gene set: VLDLR-AS1
Species: Homo sapiens
Database: Enrichr library lncHUB lncRNA Co-Expression
Set type: genes whose expression correlates most with the named gene across public RNA-seq samples
Resource: https://amp.pharm.mssm.edu/lnchub/

Genes (100):
- CLNK (cytokine dependent hematopoietic cell linker)
- SPIRE1 (spire type actin nucleation factor 1)
- STIM1 (stromal interaction molecule 1)
- TBC1D14 (TBC1 domain family member 14)
- TANGO2 (transport and golgi organization 2 homolog)
- ATP6V1D (ATPase H+ transporting V1 subunit D)
- CHIC1 (cysteine rich hydrophobic domain 1)
- SLC25A4 (solute carrier family 25 member 4)
- DUSP3 (dual specificity phosphatase 3)
- TEAD1 (TEA domain transcription factor 1)
- TMEM213 (transmembrane protein 213)
- FHOD3 (formin homology 2 domain containing 3)
- ATP6V1A (ATPase H+ transporting V1 subunit A)
- TBC1D19 (TBC1 domain family member 19)
- ACO2 (aconitase 2)
- OPA3 (outer mitochondrial membrane lipid metabolism regulator OPA3)
- PRKN (parkin RBR E3 ubiquitin protein ligase)
- TTC7B (tetratricopeptide repeat domain 7B)
- ATP6V0D2 (ATPase H+ transporting V0 subunit d2)
- GCOM1 (GCOM1, MYZAP-POLR2M combined locus)
- PACRG (parkin coregulated)
- FOXI1 (forkhead box I1)
- ST3GAL6 (ST3 beta-galactoside alpha-2,3-sialyltransferase 6)
- VPS18 (VPS18 core subunit of CORVET and HOPS complexes)
- ATP6V0A4 (ATPase H+ transporting V0 subunit a4)
- ATP6AP2 (ATPase H+ transporting accessory protein 2)
- CDS2 (CDP-diacylglycerol synthase 2)
- PKD2 (polycystin 2, transient receptor potential cation channel)
- MINDY2 (MINDY lysine 48 deubiquitinase 2)
- KIAA1614 (KIAA1614)
- SIK2 (salt inducible kinase 2)
- RRAGD (Ras related GTP binding D)
- KLHL3 (kelch like family member 3)
- CLCNKB (chloride voltage-gated channel Kb)
- OSBPL1A (oxysterol binding protein like 1A)
- CRTAP (cartilage associated protein)
- PIP4P2 (phosphatidylinositol-4,5-bisphosphate 4-phosphatase 2)
- LOC107983987 (small integral membrane protein 34B)
- TMEM255A (transmembrane protein 255A)
- KATNAL2 (katanin catalytic subunit A1 like 2)
- NFE2L1 (NFE2 like bZIP transcription factor 1)
- ALPK3 (alpha kinase 3)
- DIP2C (DIP2 acetate--CoA ligase C (putative))
- RCAN2 (regulator of calcineurin 2)
- RTP2 (receptor transporter protein 2)
- ZFYVE1 (zinc finger FYVE-type containing 1)
- FGF9 (fibroblast growth factor 9)
- OGDH (oxoglutarate dehydrogenase)
- OXCT1 (3-oxoacid CoA-transferase 1)
- ACSS3 (acyl-CoA synthetase short chain family member 3)
- BCL2L13 (BCL2 like 13)
- LIN7A (lin-7 cell polarity scaffold A)
- TMX4 (thioredoxin related transmembrane protein 4)
- ATP6V1E1 (ATPase H+ transporting V1 subunit E1)
- CERT1 (ceramide transporter 1)
- ATP6V1B2 (ATPase H+ transporting V1 subunit B2)
- NNT (nicotinamide nucleotide transhydrogenase)
- ATP7A (ATPase copper transporting alpha)
- TMEM38A (transmembrane protein 38A)
- PMS2 (PMS1 homolog 2, mismatch repair system component)
- ITFG1 (integrin alpha FG-GAP repeat containing 1)
- DMRT2 (doublesex and mab-3 related transcription factor 2)
- NRG2 (neuregulin 2)
- ATP10D (ATPase phospholipid transporting 10D (putative))
- PRDM4 (PR/SET domain 4)
- KIF21A (kinesin family member 21A)
- AMPD3 (adenosine monophosphate deaminase 3)
- ARL6 (ARF like GTPase 6)
- VLDLR (very low density lipoprotein receptor)
- ATP6V1H (ATPase H+ transporting V1 subunit H)
- USP51 (ubiquitin specific peptidase 51)
- PFKM (phosphofructokinase, muscle)
- ATP5F1A (ATP synthase F1 subunit alpha)
- PSKH1 (protein serine kinase H1)
- PPARGC1A (PPARG coactivator 1 alpha)
- SCIN (scinderin)
- GPRASP2 (G protein-coupled receptor associated sorting protein 2)
- CPEB2 (cytoplasmic polyadenylation element binding protein 2)
- VEGFB (vascular endothelial growth factor B)
- AFG3L2 (AFG3 like matrix AAA peptidase subunit 2)
- CPEB4 (cytoplasmic polyadenylation element binding protein 4)
- VAT1 (vesicle amine transport 1)
- THSD7A (thrombospondin type 1 domain containing 7A)
- OSTM1 (osteoclastogenesis associated transmembrane protein 1)
- DUSP15 (dual specificity phosphatase 15)
- ANO5 (anoctamin 5)
- TBC1D1 (TBC1 domain family member 1)
- CNTNAP5 (contactin associated protein family member 5)
- MITF (melanocyte inducing transcription factor)
- OR1L8 (olfactory receptor family 1 subfamily L member 8)
- DMTN (dematin actin binding protein)
- OGDHL (oxoglutarate dehydrogenase L)
- BSND (barttin CLCNK type accessory subunit beta)
- SLC16A7 (solute carrier family 16 member 7)
- MOB1B (MOB kinase activator 1B)
- PLCL2 (phospholipase C like 2)
- GABARAPL1 (GABA type A receptor associated protein like 1)
- ARHGEF28 (Rho guanine nucleotide exchange factor 28)
- SMIM34 (small integral membrane protein 34)
- LRRC14B (leucine rich repeat containing 14B)
